# N-acylethanolamine metabolic process

Organism: Candida albicans SC5314
Source: Gene Ontology annotations
Aspect: biological process
Evidence codes: IBA biological aspect of ancestor

The chemical reactions and pathways involving N-acylethanolamines. An N-acylethanolamine is an ethanolamine substituted at nitrogen by an acyl group.

Genes annotated directly (1):
- CAALFM_C100470CA (N-acetylphosphatidylethanolamine-hydrolyzing phospholipase D): involved in, IBA

Identifier: GO:0070291
Synonyms: N-acylethanolamine metabolism; NAE metabolic process; NAE metabolism
Parent terms: is a primary alcohol metabolic process
